Organism: Homo sapiens
Source: miEAA, GO Annotations indirect mature

microRNAs (92):
- hsa-let-7a-5p
- hsa-let-7b-5p
- hsa-let-7e-5p
- hsa-miR-1-3p
- hsa-miR-105-5p
- hsa-miR-106a-3p
- hsa-miR-10a-3p
- hsa-miR-1197
- hsa-miR-1251-3p
- hsa-miR-1260b
- hsa-miR-129-5p
- hsa-miR-1303
- hsa-miR-16-5p
- hsa-miR-1915-3p
- hsa-miR-192-5p
- hsa-miR-193a-5p
- hsa-miR-19b-3p
- hsa-miR-215-5p
- hsa-miR-218-5p
- hsa-miR-24-3p
- hsa-miR-26b-5p
- hsa-miR-27a-3p
- hsa-miR-27b-3p
- hsa-miR-31-3p
- hsa-miR-3124-3p
- hsa-miR-3126-5p
- hsa-miR-3150b-3p
- hsa-miR-3189-5p
- hsa-miR-320a-3p
- hsa-miR-329-3p
- hsa-miR-342-5p
- hsa-miR-34a-5p
- hsa-miR-362-3p
- hsa-miR-3674
- hsa-miR-3680-3p
- hsa-miR-370-3p
- hsa-miR-378a-5p
- hsa-miR-3942-5p
- hsa-miR-431-5p
- hsa-miR-4423-5p
- hsa-miR-4467
- hsa-miR-450b-5p
- hsa-miR-455-3p
- hsa-miR-4643
- hsa-miR-4703-5p
- hsa-miR-4716-3p
- hsa-miR-4723-5p
- hsa-miR-4732-5p
- hsa-miR-4733-5p
- hsa-miR-4758-3p
- hsa-miR-4781-3p
- hsa-miR-4784
- hsa-miR-483-5p
- hsa-miR-507
- hsa-miR-513a-5p
- hsa-miR-520c-3p
- hsa-miR-532-5p
- hsa-miR-548e-5p
- hsa-miR-557
- hsa-miR-5698
- hsa-miR-5699-5p
- hsa-miR-570-3p
- hsa-miR-615-3p
- hsa-miR-6501-5p
- hsa-miR-655-5p
- hsa-miR-6764-5p
- hsa-miR-6765-3p
- hsa-miR-6770-3p
- hsa-miR-6794-5p
- hsa-miR-6798-5p
- hsa-miR-6825-5p
- hsa-miR-6832-5p
- hsa-miR-6866-5p
- hsa-miR-6870-5p
- hsa-miR-6873-5p
- hsa-miR-6875-5p
- hsa-miR-6893-3p
- hsa-miR-7-1-3p
- hsa-miR-7-2-3p
- hsa-miR-7-5p
- hsa-miR-7106-5p
- hsa-miR-7109-5p
- hsa-miR-7111-5p
- hsa-miR-744-3p
- hsa-miR-744-5p
- hsa-miR-765
- hsa-miR-7845-5p
- hsa-miR-7853-5p
- hsa-miR-8064
- hsa-miR-8485
- hsa-miR-877-5p
- hsa-miR-96-5p

microRNA set: cap-dependent translational initiation (GO:0002191)
